Organism: Homo sapiens
Source: ChEA3 tissue library, circulatory
Content: genes co-expressed with the factor in samples of this tissue

Co-expressed genes (300):
LGI2, DPPA3P3, HSPA7, MTCYBP20, RP11-19J3.5, IGHV1-58, MTND3P12, UBTFL1, MTCO1P21, TBCAP2, VN1R90P, AC008746.10, HMGN1P6, IGHD3-10, IGHJ2P, IGHVII-15-1, OR8I1P, RP11-293G6__B.8, RP11-294C11.11, RP11-79J24.1, IGKV1-39, RP11-14J16.1, TRDJ3, IGHV1-67, CST13P,
IGLV3-16, ABCB10P1, AC009286.1, FGF3, IGHV3OR16-10, RP11-196I18.2, RP11-21I4.2, VN1R68P, CH17-212P11.4, NF1P4, TRBV12-5, STEAP4, SLC16A14P1, CTC-523E23.9, IL9RP2, OR10R1P, F13A1, KATNBL1P5, RBM22P6, CTB-186H2.2, HLA-DQA2, RP11-351N4.4, RHOU, PRAMEF35P, SLC16A7,
MTND5P32, TRAV40, FAM90A23, RPS16P5, RP11-98L5.5, LILRA1, ABCD2, KRT222, TF, RP11-485O14.1, DUX4L8, LILRA3, AC090960.1, FCGBP, AC018634.9, PRLR, S100B, RP11-813P10.1, PLAAT5, IGHJ2, DEFB132, RP11-404G16.2, THRSP, LGALS12, AC018880.2,
CA3, GPAM, IGHD2-2, IGHVII-49-1, IGHVII-62-1, IGLV3-6, OR4C11, RP11-468N14.6, RP11-616M22.9, RP11-706C16.13, UCP1, SAA2, RP11-286H14.1, VN1R96P, RP11-397G17.1, OR5K3, CYBB, CHCHD4P2, PCK1, RP11-393K12.4, MTND2P15, CIDEC, RP11-185H22.1, IGHV2-70, RP11-1113L8.7,
RP11-231E6.3, ADIPOQ, FGF10, MTATP6P23, RBP4, GATM, RP11-444B24.2, RP11-267C16.2, IGF1, CKMT1B, PTPRT, ANGPTL8, KLB, DGAT2, MRC1, RP11-708L7.9, TRAJ58, DRD5, IRF5P1, GPD1, LEP, AC073091.2, ACSL1, RP1-229K20.8, MTND6P25,
AC002429.4, ELOVL6, GRID2, USP17L17, GPM6BP1, GPM6BP2, MTND1P20, BNIP3P19, SAA1, C6, LOXHD1, PLIN1, STON1, CASP5, CKMT1A, TIMP4, SGK2, RP11-308D16.1, AOC3, ACACB, OR4C14P, TAS2R63P, TRBVA, DEFB134, PPP1R17,
OFD1P6Y, MRPS35P3, TMEM170B, PEG3, RPL12P49, CTC-421K24.1, RP11-351O1.4, NME8, LLNLF-173C4.1, CMB9-14B22.1, PDE4D, ADGRE1, NEURL1B, JCHAIN, RP11-712L6.8, PIGFP2, OR4C5, TAS2R13, TRBV28, C7, CNTFR, CSN2, AOC4P, ENPEP, PRKAR2B,
LBP, KCNE1, ZPBP, LYZ, RP11-288D15.1, ECHDC1, ADAMTS19, HNRNPA1P29, HLA-DPA3, KCNK3, CES1P1, PIK3AP1, GAPDHP54, PLIN4, LRRC25, RP11-549L6.2, OFD1P18Y, RP1-27C22.1, LILRB1, TMEM132C, RP11-167P22.4, FCF1P5, UBTFL7, RP11-641C17.4, CDO1,
AC079325.6, DCLK1, LVRN, SCD, MTCO1P5, RP11-344N17.3, LL22NC03-30E12.10, NLGN4X, NMTRQ-TTG12-1, KANK4, MYO16, ZBTB20, ZNF885P, RP3-415N12.1, SEPTIN14P21, CD209, NLRC4, RP3-419C19.3, RHOQ, APOL6, LILRB2, PGAP1, TAS2R20, TRARG1, RP11-559N14.6,
ST6GALNAC2P1, MRAP, RP11-701P16.3, IGHA2, PTGER3, RP11-143H17.1, ABCC9, ANGPTL3, RP11-131K17.1, DEFB135, NAMPT, MTCO3P19, LBHD1, RP11-322D14.1, TAS2R14, RP11-248J23.7, GRK3, RP11-349G13.3, LPIN1, GPR34, PDK1, FRG2DP, MAGEB3, MTND4LP9, CLEC4G,
RP11-777B9.5, OR4U1P, S100Z, NANOGP3, P2RY12, RP11-632K20.7, AC007327.6, RP11-629O1.3, AP000563.2, HNRNPRP1, SYN2, ATP1A2, RBMS1, RP11-107K17.2, AVPR1A, IGHV4-4, FCGR2C, TAS2R30, ALDH1L1, NCSTNP1, MTCO3P23, TLR8, CYP1B1, KRTAP10-1, NTRK2,
HACD2, MTCO1P35, IGSF21, NAIP, RP11-226E21.4, CD38, PI15, CHL1, CCSAP, ATP8B4, RP3-377O6.2, ELOVL2, DNAJC27, MTND4LP3, GLUL, TMEM167AP1, ACTR3BP5, VKORC1L1, CYP7B1, ASTN1, RETN, TMEM135, RPL17P19, MTARC1, RP11-1325J9.1

Transcription factor: TBX22 (T-box transcription factor 22)
